microRNA set: regulation of mitochondrial mRNA stability
Species: Homo sapiens
Database: miEAA, miRPathDB GO Biological process mature

microRNAs (1):
hsa-miR-155-5p
